# uracil salvage

Organism: Schizosaccharomyces pombe
Source: Gene Ontology annotations
Aspect: biological process
Evidence codes: IC inferred by curator

Any process that generates uracil, 2,4-dioxopyrimidine, from derivatives of it without de novo synthesis.

Genes annotated directly (1):
- SPOM_SPAC1B3.01C (uracil phosphoribosyltransferase): involved in, IC

Identifier: GO:0006223
Parent terms: is a pyrimidine nucleobase salvage; is a uracil biosynthetic process
